AKT2 (Homo sapiens): relations recorded in MSigDB transcription factor motif sets

AKT2 has its expression controlled by FOXA1; FOXC1; FOXF2; FOXO1; GATA1; HNF4A; LEF1; NRF1; OR5I1; REL; REPIN1; RUNX1; RUNX2; SP1; SPZ1; STAT6; TCF3; TFAP4; TP53; VDR; ZBTB14; ZEB1.